Organism: Xenopus tropicalis
Source: Alliance of Genome Resources disease annotations
Evidence codes: IEA electronic annotation

Associated genes (1):
- ofd1: implicated via orthology, IEA based on OFD1 (Hsa), Ofd1 (Mmu)

Disease: orofaciodigital syndrome I
An orofaciodigital syndrome that is characterized by malformations of the face, oral cavity, and digits, has material basis in X-linked dominant inheritance of the OFD1 gene with lethality in males and is associated with polycystic kidney disease.
Identifier: DOID:0060316
Synonyms: OFD1; OFDS I; oral-facial-digital syndrome, type 1; oral facial digital syndrome, type I; orofaciodigital syndrome 1; orofaciodigital syndrome type1
Parent terms: is a X-linked dominant disease; is a orofaciodigital syndrome
